# Cholangiocyte, Fetal liver

Organism: Homo sapiens
Source: CellMarker 2.0
Tissue: Fetal liver
Condition: normal

Marker genes (2):
- SOX9 (SRY-box transcription factor 9): experiment (PMID 32690901)
- SPP1 (secreted phosphoprotein 1): experiment (PMID 32690901)

Cell Ontology: CL:1000488
Papers: Comparative analysis of cell lineage differentiation during hepatogenesis in humans and mice at the single-cell transcriptome level. Cell research 2020 (PMID 32690901)
